E2F1 (E2F transcription factor 1)
Homo sapiens, RegNetwork

Targets (2876):
BTBD10, VEPH1, DDB2, RPL29, EPHX1, STX11, TMX2-CTNND1, WDR25, HNRNPUL1, H2BC4, TXNDC11, PRDM1, SLX1A, DHX30, BCAS4, PTPRZ1, TBCA, ANKRD27, MBD2, HSF4, SPPL2B, RARS2, NOL3, RNF2, TMEM179B,
H2AZ2, ATM, EIF2AK2, SNORD22, RASGRP1, ARHGEF9, SCG3, CCDC93, MT1X, CASP10, WHAMMP1, RRN3, ENKD1, KCNA7, WNT5A, NFATC4, FOXA2, CPNE7, CDC25A, SCARF1, P4HTM, PAK6-AS1, PTGES2, PHYHIPL, RPA3,
RAD51, CRIM1-DT, E2F1, SIX5, MAST2, CAV1, SGTA, MIR1247, PPP6C, KCNA3, PHOX2A, ATP6V1E1, LRRFIP2, WRAP73, PPP1R9B, CCDC12, FANCD2OS, CETP, MYH6, ENDOD1, ANTKMT, MIR218-1, DOCK10, ARRDC3, CLCC1,
MYH7B, RPS6, CDT1, HNRNPH3, CBX1, USP13, ITGA3, PES1, CTNNBIP1, CBX3, SIK1, DPYSL2, SELENOH, PDCD7, SBK1, CTDSPL, TMCO4, WDR44, COPS6, SMC3, XRCC1, MIR124-2HG, TAF6, NOTCH2NLA, IQCK,
DNAJC9-AS1, RACGAP1, RFC3, SLC43A2, KLHL35, CD74, ADAM15, UGP2, MIR4738, NCBP2, AP4M1, ZNF326, H2AC17, STX5, MYC, SLC16A1, PTPRB, TNIK, TXNDC15, KRT19, TUBB, TMEM41B, PCDH7, MIF-AS1, OGG1,
ACOT4, SP4, BRD9, PCNA-AS1, PHF14, ITPR1, TMEM92, NOP53, CNNM1, CCNA2, PACS1, PRDM2, MTARC1, BCL7C, C6orf52, PALB2, VPS35L, LCOR, MAP1LC3A, CDCA4, RHOBTB2, CHKA, ANO8, MACF1, NTNG2,
KIF26A, UBN1, HEXA-AS1, DCTN3, TRADD, PATJ, LRRC58, KIAA0825, IKZF1, REEP1, RAD54L, NCS1, CLIP1, KDM4C, GSTT2, CEP295, RTN4R, TMEM245, SAFB2, CNIH4, FHIP1A, UBR7, SV2C, HIVEP1, AK1,
BLTP3A, SMAD6, SYNGR3, GAL3ST4, GNPNAT1, TERT, MSH6, CREG2, CASD1, GATA1, CT62, BRPF1, DELEC1, TRERF1, LOC221946, PEG10, RABIF, ANKRD10, BLM, LLGL2, INSM1, ARHGAP1, RUSC1, MCL1, VPS35,
IGFBP3, RNF128, XPNPEP1, NRK, MIR3143, CLK1, STX10, TRMT2B, CCDC121, BIRC2, PHTF1, NUP155, NPY1R, CLMB, CCPG1, HECA, SLF2, SLC39A14, OIP5, MAPK6, CHCHD3, TOP6BL, TAP1, ATP2A2, OARD1,
ROCK1P1, FMC1, KANSL3, NFYC-AS1, TRAF3, KLHL27, PIGN, COA3, DPF2, SLC12A2, VGF, CRABP1, AMDHD1, PLCL2, SLC6A4, SLC2A3, AGPAT5, AGBL5, IL23A, GMFB, IL12RB1, GRIN3A, LDLRAP1, HIF1A, TYMP,
NDC80, ITGB5, ALDOA, RPLP2, TSEN15, RDX, RAB11B, WNT1, ARF3, HPS4, TRRAP, ARSJ, RALGDS, WDR53, NT5DC3, VAC14, MIDN, ATP2B1-AS1, BOLA1, SRD5A3, C11orf71, APBB2, TYMSOS, PDZK1IP1, RPL36A,
PRPS2, DCAF17, PLK1, SGSM2, DZIP1L, PARD6B, PRDX2, OLFML1, PLEK2, HAT1, TRAF3IP2-AS1, GALR2, MIR1244-2, SPANXA1, GLRA3, PTH2, CLIC1, CRYBG3, MIR9-2HG, CFAP263, BARX1, CENPH, ACVR2B, CHMP1B, CD2AP,
TLR3, ZNF540, TMSB10, COG8, SFR1, SMARCE1, PIN1, SENP3, TCF19, GHRH, AKAP11, SUMO3, ANKRD16, EZH1, GTPBP1, ATAD3B, TTC33, ALKBH5, FEZF1, LOC284241, TPRKB, SLC25A40, PRKCE, LINC01003, STAM,
CBLN3, SSBP4, MUC4, C1S, ATAD3A, NUP153, CXADR, MCM4, ATP8B5P, NME2, ITIH1, UBR2, NEO1, SNORA4, FOXN3-AS1, HSPD1, DLG3, MYL3, KIF11, HNRNPA0, ITPR3, NR6A1, EGF, MAPT, TAF7,
NCOA3, TADA2B, KLF9, DCK, OXCT1, POLR2M, PARD6A, MIR129-2, POLR3F, NUMA1, HSPBAP1, RGPD5, CYGB, GBA1LP, GPX4, USP44, SLC25A1, ETS1, H3C1, PFAS, SRP68, TAF1B, PAXBP1, ERCC5, SLC14A2,
SHMT1, ARHGAP20, FHOD1, CDX4, HCFC1, URGCP, FPR1, TAF11, ZMAT1, DCLRE1C, USPL1, BHLHE23, SULT1A2, ATP6V0D1, WBP4, PEX12, GAS1RR, BMF, COX15, ATAD1, TCOF1, MIDEAS, TOMM40, VEZT, SPIN4,
SPATS2, TMEM51-AS1, THOC7, CLK2, STAG1, MCM5, USP9X, DYNC2I2, GLCE, TBCCD1, H3P6, MSH3, CDC7, SP110, ACSM5, LHX1, UXT-AS1, ADD3, TIGD3, NENF, SUGP2, ABTB1, DOCK4, NPM1, ZRANB2-AS1,
RAB11FIP3, THAP4, SPMIP1, IGF2R, CCDC59, GPD2, CPNE5, NOTCH1, BLCAP, TP53, ABCA5, SSBP3, HMCES, SNORD12C, NEAT1, MEMO1, MNAT1, CSAG1, STYK1, MIR378D2, SAMD11, FBXO45, PIGF, TPCN1, SNX5,
C4orf33, SFT2D3, LAMA3, ZNF771, DNAAF2, SEBOX, MYL12B, GTF2H4, DEK, PIMREG, CSRNP1, CLDN23, SEPTIN8, ZNF664-RFLNA, MAPRE1, ENPEP, LGI2, SLC25A32, C16orf54, ARGLU1, MAN2A1, ASH2L, BRSK2, E2F3, NSMCE4A,
BLOC1S5, HDGFL3, PCSK6, SCUBE3, BRPF3, CYYR1, OXTR, SMARCA4, TBC1D5, PCBP1-AS1, SLC41A3, HECTD1, MPG, DDX51, IER3, OTX2, MRFAP1, ATP5F1D, CLDN5, CASC15, ACTR2, AMPD2, ESYT3, DAXX, ARHGEF28,
GAMT, RASSF8, XKR7, FAM76B, SULF2, CUL1, KIR3DL1, NPC1, SLC25A36, CHD7, LURAP1L, HAUS2, CSRP1, OTX1, SCN8A, HMGB1, HBA2, MZB1, SRSF7, PPP1R12B, BROX, NFKBIB, RXRG, LIPC, PLD1,
LPGAT1, HELLS, ATG5, SNORD26, LMNB1, CXCR4, MZT1, SMG6, SNORD29, NUSAP1, BRIP1, SNAPIN, TAF4, IDH2, TM7SF3, MARCHF6, PRKAR1A, SLC28A1, SRSF4, CDC50A, SQSTM1, FGG, MIR580, FAM111B, DHX40,
UBAP2, WNK1, TRIM39-RPP21, SERF2, DNMT1, H4C14, RAB3GAP1, MIR1244-3, ANP32B, RRP1B, NFKBIZ, NHERF1, ARC, DEFA3, NOTUM, ARMC5, HNRNPDL, PVT1, H2AX, CTBP2, ZNF212, EIF4A2, JMY, BRCA1, MAP3K20,
LMAN2, STAT5A, LSG1, SHROOM1, LOC100133315, HS6ST1, CLTA, CNNM3, CHMP2A, SAYSD1, LRRC4, TXNDC5, CDAN1, TRAPPC11, CHST11, NXF1, TP53BP1, SESTD1, PAPPA, SPEN, MTHFD1, CD151, IPO7, IL1B, ST7,
SLC66A2, CALM1, PEG3, INTS7, MPPE1, RUMY2, RCC2, PAGR1, SP2, JADE2, TRIT1, MED26, PIGW, CIAO3, SNHG1, SPEN-AS1, CHST15, TMPO, SERINC5, LINC01619, GAREM1, NPR3, MYO6, EFNB1, LTBP4,
NIPSNAP1, PCID2, CYP2R1, PACRGL, MIR3908, PCSK2, RPL15, POLE2, SGK3, SMIM5, HPRT1, UBL7, TMEM132E, FAM107B, ADCY10, PHPT1, PCDHB10, SMYD2, BCL6B, UHRF1, EEFSEC, XAGE2, MIR935, GREB1L, MESP2,
KANSL1, LNPEP, DACT2, MYO1C, SCML4, POU2F1, USP1, CIC, NOL9, MIR1227, DIRAS3, DCAKD, TMCO5A, CXXC5, CADPS2, MAP1A, VIM, HUNK, NIBAN2, RPS6KB1, ARID3A, PPP2R2D, TIMM21, MTRNR2L2, CUZD1,
KIRREL1, ZMYND11, ZNF785, FANCF, ASAP2, HOXC12, LIN7A, PRKDC, DHX9, MCFD2, DLEU1, IGF2BP1, MEPCE, SLC30A1, EDARADD, H2AC20, ZNF341, GOLPH3, SLC10A7, SLC20A1, LRBA, IDH3G, MLPH, TRIM69, ZNF543,
BTG4, FANCC, PCBD2, NPTX2, LRRTM1, P2RX5-TAX1BP3, GSE1, ZNF266, CYC1, PPAT, GNB1L, MYO9B, SP3, MRPS23, SPSB1, MAT2A, LINC01126, ARL6IP6, LIN37, RPGR, PHLDB1, PRDM8, LINC00933, OSGIN2, TP73,
ERP29, ANXA13, NAGK, HES7, MIR130A, C16orf78, ENTPD5, APP, GNL3, GPR137C, FANCA, NAIP, HAS3, SERPINB5, MRPL40, RBM28, AMPD3, RFC4, ZNF653, PXMP2, CBFB, MCM9, N4BP2L1, SUPT3H, TRAPPC9,
PTPRM, DERL2, PSMC6, FIRRM, MAN1A2, TGFBR1, TSPY2, EML2-AS1, EEF1E1, BMP15, RAB11FIP5, PATL1, XPOT, PCMTD1, DUSP11, SNORA52, AREG, C3, RNFT1, NPPA, DPH5, GGA1, ADA2, CDCA5, NALF1,
PUS3, FECH, RANBP1, TUBA4A, ZNF384, RSBN1L, TXNL1, PTPN5, SESN1, CHEK1, CADPS, ZFAS1, LSM2, GINS3, MACIR, KLHL21, NUP62, RAI1, FNDC3B, NBL1, HNRNPUL2, CIDECP1, BMAL2, SP1, RBP3,
ARHGAP36, GIN1, ANKH, MYBL2, DUSP1, SMC1B, GON4L, CD93, RBPJ, DDIT3, DHRS3, KCNJ11, RUFY4, PDXK, MIR1282, HK1, GRWD1, GSTM2, JUNB, FBLN1, MPO, PPARG, PPP1R13B, NDN, DIAPH1,
PHF5A, RHOC, TRPM7, DOCK9, DDX21, SLC9A8, ARMC8, ZACN, MIR196B, MIR1306, NKX2-4, BRD7, EBI3, GXYLT1, MMP14, RAD52, C2CD2L, ALOXE3, TCAF1, HERPUD1, ERBIN, RTN4, AMMECR1L, NDC1, STMN3,
PEX10, AMIGO3, GGT5, ATXN2L, SLC6A2, MRPL14, CHMP4A, PRECSIT, MPST, MAGEC3, RAD51C, CDK5R1, SLC4A2, SLC26A7, AGPAT3, SNORD2, NDRG4, WDTC1, TBC1D13, KNL1, RFC5, GLYR1, LRRC36, ARPP19, LMNA,
ZFHX3, BTBD7, PCNA, SNORA63, AHSA2P, SOX9, PHF20, MBTPS1, SNX10, HFE, UXS1, TAPT1-AS1, SNORA37, SLC25A11, REXO5, DPH2, NBEAL2, TEX14, HNRNPA3, H2AC13, RASGRP3, RRP7BP, ITGB3BP, RS1, ALG12,
CCND3, VPS13A-AS1, ARHGAP6, MIR20A, FAM184A, GEN1, NEMP2, MEIS1-AS3, CCNO, DAPK3, MTHFS, ZBTB25, IRF2BPL, CLTC, PRRG4, SLC25A20, KRT75, SSH1, NMT2, HNRNPD, ATF3, AP4B1, SIK3, FOSL2, GJC1,
LOC150776, NXT2, MTA1, RRP7A, SPHK1, MPHOSPH10, PIM1, RIPK2, GTF2H1, COX17, DMTF1, PMAIP1, NCAPH2, RAB3IP, C1orf159, GLI2, POLR2I, OSBPL6, KDM6A, NAT9, ASXL2, RAD18, CERS3, LRRC26, FHIT,
IDE, TSC1, APAF1, WBP2NL, CBLB, YWHAZ, DHRS13, WBP1L, BMP8B, HMGN1, CCNE1, SLC66A1, CA2, RBBP8, SNX19P2, CEBPE, SLC3A2, RPL31, FAM111A, LOC145783, TMPO-AS1, RCOR2, NOL4L, C2CD4C, CD7,
GNAZ, RAB6A, ARID1A, NANP, TRAF2, ASPSCR1, DIS3L, H2BC3, PSD3, NFIB, SPAG6, INHBE, MAP2K6, TASOR2, PTPRK, MIR618, MAMLD1, CREG1, RAD23A, NAA25, CAP1, IRF3, TMBIM1, NEK2, DUSP4,
NKX6-2, CAMK2A, PIGX, EXTL3, NUPR1, ADGRL1, SLC25A29, CBX6, VEGFA, ADCY1, TPP2, SIAH2, RPL10A, KCNC4, ZNF654, FBXO2, PTGER2, MIR193B, DBF4, UBE2S, PLEKHA7, PM20D2, NDUFC1, PROKR1, RNASEH2B,
PHB1, ARHGAP19, NOL8, BMP7, YME1L1, SLX4, HOXC10, CLPX, G3BP1, ATP1B1, PTCD2, ARAP1, ANKS1A, NAA50, SMIM10, KLF13, SNRK, GDE1, SACK1B, RRP1, SKP2, PHTF2, CCL3, H3C15, TBC1D21,
MGME1, MSH5, NBPF15, HBE1, C6orf47, FMO5, GAD1, CSNK2B, TSPAN6, DISP1, IRF2BP2, SNORA67, EVA1C, DNER, MIR202, TADA3, KCNQ3, PABIR2, TBC1D15, TMTC4, VAPA, NOX4, PPM1J, UBP1, PWP2,
FAM120C, UBE2M, RALGAPA2, KANSL1-AS1, RTBDN, CDCA7L, ARL10, CDH16, HIC1, WDR62, SLC16A6, PTGS2, MDM2, PRMT7, MCRIP1, RNASE4, GALNT2, BBC3, SNHG6, SNORA29, POLD2, SEC16A, CCND1, OCA2, TRIP12,
CAMK2B, EN2, PPP2R5A, PTPMT1, MINK1, NPHP4, EPRS1, PTPN14, SLC25A31, SCX, SHOC2, TLL1, ZIM2, BMPR1B, LINC00629, NRGN, EID1, STUM, TXLNG, OTULINL, ZNFX1, ABCA1, ITGB1, ANAPC15, FUNDC2,
MIR1248, KLHDC3, FA2H, NCOA6, TAS2R38, FANCG, ADAMTS1, HS6ST3, ZNF350, SHB, RMDN3, LOC285074, WWOX, RPL36AL, WDSUB1, CKAP4, ERG28, GOLGA8B, RHPN1-AS1, EHD1, CPT2, NFIL3, CTDNEP1, HACD3, ISYNA1,
ADGRV1, RAB8A, THOC6, ING3, RAC1, KLF11, PDS5A, MAK16, WDR3, NR2C2AP, PARP16, ZMYM1, RBM15, SH3GL1, SH3GLB1, TAS1R2, ATAD2, CFAP57, TCF4, CNOT9, SH2D4A, GET3, GGPS1, CYP11A1, SRCAP,
EHBP1, TOP2A, PHOX2B, PRR12, SMS, HAPSTR1, ANXA3, FKBP5, MACROH2A1, DYNC2H1, TCEANC2, CEP57, KRT31, SNAP29, ACAP3, NADK, ATP1A1, CENPL, ULK1, RPA2, CASR, KLHDC2, NLGN2, P2RX5, CBLN1,
EIF2AK1, SFT2D2, FSHR, DOCK1, KPNA4, ZRANB3, PPP1R3D, DIP2A, NHLRC2, PSMA7, RPS20, PPCDC, ZNF524, CPT1A, CDH2, TRPC7, NUDT4, USP14, ANXA4, ADNP, DMC1, LOC51145, LINC00473, TMEM186, APOO,
PALD1, FADS1, RNF138, AKAP13, AADAT, DARS2, ZBED5-AS1, LIN28B, MBD4, GPRC5B, RBBP4, SNORD31, ZFX, ZNF165, PPP3R1, ZIC4, C1orf53, LPAR2, CTNNA1, FAM222A, SNX18, LRRFIP1, ICMT, EXT1, SLC13A3,
EIF4A3, MRPL49, POLD3, HMGB2, GLRX2, MCM7, DUSP29, GCH1, SLC16A2, MT1G, GIT1, LINC00523, ST13, NUP210, DONSON, SLC7A1, C19orf48P, SKIL, TASOR, GABPB2, MIR4751, RHCE, DOK1, H2BC11, MBNL3,
ZNF696, MRPL42, LATS2, DYM, MDC1, SLC15A1, ARL4A, KDR, LINC01555, CCT6B, H4C1, KCNG4, PIGV, GNAO1-AS1, YTHDF1, TAF1C, SIRT2, SLC27A3, SYCP3, ZKSCAN5, LOC391322, RPA1, ENAH, MAGEF1, GABPB1-IT1,
AGTPBP1, PAK5, MIR3917, CHRNA5, DMXL2, SLC9D1, PDE4B, MIR4781, ZNF503-AS2, ST3GAL4, RIMS2, TOR1B, FZD10, NIP7, LDAF1, DNAJC9, MIR1915, WDR90, ADGRG5, CDKN1C, HDAC8, KLHL42, SVIL, PDHA1, RUSC1-AS1,
CDC45, AP1B1, BBOF1, RNF115, LOC157273, MID1IP1, UVSSA, GDF11, DLL4, POLR2C, MDM4, BMI1, RBMX2, AHI1, LTN1, PLXNA2, SNAR-F, SOX3, PER2, GALK2, POLR1G, ADAM8, ADAMTS19, STPG3-AS1, RUMY1,
BRD2, SPCS3, ESR2, SLX1A-SULT1A3, KLHL29, MIR641, TNF, DENR, NETO1, GMPPB, CNOT10, KAT6A, DCPH1, FPGT-TNNI3K, MXD3, SLC2A13, TENT4A, SYNE2, CREB3L4, NDE1, LOC100132356, ZMYM2, MUM1, LEMD3, METTL2A,
ZC3H7A, PPIG, RETREG1, TAF1A, TTLL5, TFAP4, LHX3, CDC42BPA, MGA, HIP1, EML6, FOXD2-AS1, CLSPN, PAX6, TYRO3, MORC4, SUGP1, SLC22A4, ANP32E, ATP5PF, OVOL2, APLP1, TEX9, AP4E1, ERCC1,
LAMTOR1, PHF10, YPEL2, LINC00114, CDK7, CHAC1, CUL5, PTPN1, DGCR8, KCNJ2, PHC1, RBM10, VRK2, EDN1, SLC35A3, AKT2, STAMBPL1, IFT80, HORMAD1, STX3, FCHSD1, FBXO4, SPRED1, DHFR, PTPRC,
MAP4K1, PPIE, LCORL, CARHSP1, MIR3191, ZNF444, HEG1, JPH2, KCNK1, LACTB2-AS1, VDAC3, MIR26B, H3-4, XAGE5, HTR1F, PPP2R3C, ZFYVE28, NAP1L1, HPS3, HDHD2, GUSBP4, NEDD4, YY1, AARS1, LONP1,
KCTD15, MAPT-IT1, PSMA4, WDR82, MPPED2, SNRPD3, SPPL2A, NIPSNAP2, SEC63, GNB5, PARTICL, PTPN6, VPS4A, PYGO2, PSPC1, GRM7, KCNRG, ADRM1, B9D1, SNTA1, HOXA10, MFAP1, EFCAB5, ERI3, SNORA81,
YIPF1, TUT1, DIPK2A, NELFB, PRRG3, MXI1, MTG1, STK32C, KRT18P55, KCTD1, LINC00602, EGFR, SKA2, NFATC3, C7orf25, DHRS2, ZNF614, DENND5A, KIAA1143, CAD, CAVIN3, LOC399815, ZYG11A, FSD2, PITPNM1,
MAP3K7, MCIDAS, STAT5B, AVPI1, FEN1, BCL2L11, CHEK2, H2AC18, HOXC13-AS, TMEM187, FLT1, SPIRE2, LINC00673, CRTAP, TMEM256, FBXO21, H2BC15, HOXB7, TYMS, ADGRE1, CCT3, ORC2, BTBD1, CPAP, APOH,
DCLRE1B, CHSY1, MBOAT1, RSAD1, NPAS3, TUBD1, SCARNA11, NRIP1, HSPA14, SCRT1, MYB, ZNF292, ALKBH4, MCM8, STOML2, RBM22, BCKDHA, MIR196A2, LRR1, BABAM2, TIMELESS, CASP6, CAMK2N2, UQCRB, KRT82,
MICOS13, STMN1, SS18, SYNJ1, WNT9A, HNRNPLL, AURKB, ATMIN, FAM217B, MGST3, CELF4, FAM151B, RBM38, ALDH16A1, MAEA, ATP10A, ARHGEF12, NDUFB11, SNHG5, ZEB1, CENATAC, SPCS1, TBX19, LMBRD2, ZFC3H1,
THBS1, SNORD12, TCP1, BCL10, MED17, ANG, MCMDC2, PDE7A, CDKN2D, CTDP1, YY1AP1, ZNF268, CEP192, RBM12B-AS1, FOXRED1, SNORD87, KCNS2, NR1D2, LPP, DAG1, WFDC3, SLTM, SLC22A16, TMEM60, DUT,
VAMP3, TRIP10, TNFAIP8, PLEKHH3, RPRD2, EMC6, SNORD27, ATF7, USP49, CDKN1A, SRSF2, DLG1-AS1, NCOA4, POLR3A, C4orf36, ST7-OT4, PIK3R5, PCGF6, AIF1L, CHRDL1, MAP7, LPL, FOXF1, STK4, CERS2,
MIR636, PDE8A, ARNT, SLC22A23, SAP30L, GFPT1, GLT8D1, STARD13, MIRLET7I, POLR3GL, DCBLD2, FASTK, TRMT13, SP6, H2AC12, B4GALT4, PRORP, PCSK1, CHAMP1, SLC25A45, BKGD, DCTPP1, ZNF26, SCRT2, LSM14B,
OXR1, AFG2B, ADIPOR2, SUSD6, EPO, PTPN7, GSR, ENO1-AS1, ARHGAP19-SLIT1, USP2, CCDC82, AEN, TRIM35, TFDP1, LINC01138, RASGEF1B, RUVBL2, TUSC1, TSPAN7, PCOLCE, PROX1, FBXO5, DRAM1, LOC339685, WASL,
CCN1, SHOX2, EDIL3, E2F7, CREBZF, ANKRD13D, ATP5PB, CZIB, C17orf58, CDK4, SRRM1, RABL6, CDC42BPG, ACBD6, ACTR5, CUX1, GNB3, ARPC5L, GLB1L2, CD72, CD320, ELOVL7, ETFB, IPO4, DHX37,
B4GALNT1, DCLK2, NAB1, TANC1, ZGRF1, MAP7D1, FANCI, BIK, STIM2, SENP1, HAUS8, DYNLT2B, APRT, EN1, ERH, MT1A, DPCD, MFSD6L, MBNL1, CEL, DNAH6, IER5L, SNORD30, DUSP22, RIF1,
CCL17, CC2D1A, ZNF592, H3C10, PPP1CB, MRPL24, SPOPL, ZNF837, SNORD12B, KLK3, CIRBP, MCPH1, C5orf22, GDI2, CLUH, SHLD2, CAHM, GAPDH, TSNARE1, CCDC85C, FABP5P3, SREK1, BCL7A, PANK2, FNTA,
ASB13, ATL3, FOXN4, PKMYT1, SUPT4H1, MIR19A, ECEL1, ARF5, CMBL, SAC3D1, TMOD3, PMS1, PAX6-AS1, STRADA, ITGAL, ANKRD36, LHX2, TP53I13, OSR1, CEP89, LINC02875, SLC35G1, DAP, PPME1, PDK1,
CTCF, BCAS2, FAF1, YBX2, ZEB2-AS1, ZNF860, STK35, CBX3P2, NDUFS6, TUBA1B, RSRC2, AASDHPPT, SLX1B-SULT1A4, EPC1, FZD9, RILPL1, UNG, MCM6, ZNF184, MRTO4, CDKN2B, KCNC1, PBX4, PFDN4, COBL,
RAB40C, MIR18A, SOX15, TUBG1, PAX2, SUPT16H, FABP5, SLC6A19, ZNF280D, ZBTB22, SSX2, UBE2D3, GSK3B, TMEM143, AKAP8, PRLHR, XRCC6, TICAM1, SLC7A9, SUCLG1, B2M, SPG21, AIFM2, SETD1B, ECT2,
SERPINE1, MUTYH, ABHD10, LOC100132215, CBFA2T2, SPOCK1, HERC2P2, KISS1, XKR5, TBCD, CDS2, ING2, MMUT, BSPRY, LRRC1, GMPS, MIR17HG, RBL1, ANKRD17, CACHD1, TRIP13, H3C14, CSRP2, FUT2BP, PIDD1,
ZBED3, TUG1, MZF1-AS1, SNRPA1, XPO7, GCLM, TLE3, CDK2AP1, LRRN2, AGAP1, ENTPD3-AS1, APPBP2, SCAI, PLEKHB1, KBTBD2, TBCC, SGSH, CRADD, EZH2, SFXN5, PCDHGC3, SMYD4, MRPL3, FH, SMPD4,
PSMD5, N4BP1, ZCCHC8, UTP4, ARRDC2, GNA11, RELB, PRR36, SSTR1, MTHFR, IL10, HSPA5, THOC5, PROB1, MSTO1, CD58, P2RX3, SET, TMEM243, TMEM53, CCDC6, WAC, PEX5, NINL, E2F2,
BDH1, PTBP1, ZCCHC3, ALDH1A1, UNCX, ANAPC11, HSPA12A, RAD9B, MIS12, NR2C2, NASP, CSTF1, ATXN7, LOC153684, LINC01116, SAR1A, RASSF7, MIR17, OSBPL10, RFC2, TMEM105, HIRA, FBLIM1, NAP1L4, CTDSP1,
STIL, IL1RAPL1, PRMT3, RER1, IRX5, TRHDE-AS1, ZNF584, RASAL2, TPT1-AS1, KIF5B, AMOTL2, NDUFA1, TANGO2, INSIG1, SDC1, CD6, TTC16, CDCA3, SRSF1, SLITRK1, MAPK8IP3, SP8, AGPAT4, BAP1, CLK3,
CDH20, AP1S2, LYPLAL1, XPC, ABHD17C, MORF4L1, CLASP2, MOV10, SPATA33, CIZ1, HUS1B, CCNT1, FICD, NUFIP2, TERB2, POGLUT3, RECK, PIH1D1, VAV2, TSKU, EIF4H, MLH1, LRRC8A, BCAR3, CD9,
KCNQ4, SLC38A1, TEX30, FOXQ1, CD164, CTNNB1, MCMBP, PNRC2, LYN, NELL2, SIM2, SNHG12, GORAB, NAPEPLD, NAB2, KIF24, CBX5, EEF1E1-BLOC1S5, CDKN2C, ARHGEF3, SIRPA, ZNF644, TFRC, ZNF638, MAP3K14,
APPL1, ZBTB4, REV3L, RIBC1, GPAA1, TALDO1, TIMP1, HNRNPF, SLC25A25, DTX1, BAHCC1, CX3CL1, METTL3, ST6GALNAC2, PPP5D1P, PTPRE, H2AC11, CAMKK2, SMC4, NFAT5, SNTB2, ZMYM5, SAP30, TUBGCP3, HPF1,
MTHFD1L, HES4, CCNT2, SLC61A1, TRPM2, ADH6, LINC00938, BIRC5, MIR1915HG, TFDP2, H2BC17, NSD3, CYP4V2, FIBCD1, KMT2B, LIN54, ATP2C2, EIF3J, ACACA, GPR19, ZNF496, MYCN, BMPR1A, TMEM47, CFL1,
TRIO, TBC1D16, CRELD2, METTL25B, HIPK3, FLJ38576, IL1A, ZCWPW1, SV2B, FASN, ATF5, MAP4K5, OPRM1, MIR3615, SRXN1, BTRC, CCHCR1, PFKP, TIFA, PARP1, YAP1, MEFV, RBM14, DLEU2, MTERF3,
CHRM4, PDK4, FANCM, HOTTIP, RNASEH2B-AS1, RNF168, C11orf68, TNFSF11, PCDH18, CAPZA2, SEZ6, TAF5L, RB1, EBP, GABPB1, UCK1, TSC22D1-AS1, TCEAL5, POLH, SNORA48, TMEM256-PLSCR3, TP53INP1, POLE, IL4I1, CHRD,
PTMA, LINC00963, RICTOR, NXT1, LOC283856, SRRM2-AS1, RGPD8, TMEM63A, CSE1L, OGT, NR2F1, DYNC1I2, EXO1, FCHO2, BEAN1, UNC119, AGAP2-AS1, ARPC5, COPRS, ACYP2, PBK, PRR11, HTATSF1, ZNF672, ETF1,
HOXB9, P2RY4, IGF1R, ANKRD30BL, EEPD1, LINC00467, TGFB2, DDIT4, ATP6V0B, OSBPL8, PRR14L, ZBTB1, TADA2A, SAP30BP, OPN3, CDCA7, REL-DT, CYRIB, MIR9-3HG, ITGB1BP2, POU3F2, ADCY9, MIR1244-1, CRAMP1, ADA,
DEFT1P, RFC1, ELAVL4, DLGAP4, XIAP, NUCLEOLIN, POLR1E, SYP, NIPBL, TATDN2, SEMA6D, ZNF804A, ZFP90, PIP4K2B, ODAD2, TMX2, H3-3A, NSFL1C, GPX2, RAPH1, UBE3C, RAD50, TNXB, CSRNP3, SLC45A3,
TMEM80, SLC1A5, PARP12, SEZ6L2, PPIB, APIP, LRTOMT, MYOZ3, PPP6R3, STAG2, SORCS2, RBM26-AS1, PPCS, CALR, BRAF, TP53BP2, RTKN, RRM2, NES, C18orf32, APOM, NSD2, PLEKHF2, NTRK3, PGAP1,
RPS6KA4, TMEM18, RASSF4, PFN2, RBPMS-AS1, VOPP1, CREBBP, FBXO9, GARRE1, IAPP, SSR4, ZFP30, SPTAN1, HNRNPK, PLAUR, STK24, SRSF10, SETD2, SLC9B1, GNAI1, SLC25A51, PIGB, METTL15, HSP90AA1, CTDSPL2,
LINC01124, MIR92A1, SNHG28, INPP4A, PABPC1, PDS5B, BLVRA, RNF227, CNOT6L, SMCO4, ARHGAP11A, ARRB2, EMC9, PELP1, DDX11-AS1, MRAS, SLC39A1, FAAP20, KRT6A, METTL18, QNG1, KCNK10, MED18, PHRF1, AHDC1,
PDLIM1, METTL2B, CDH5, NSFP1, MPHOSPH8, OR2C1, KYAT1, LIG1, MCF2L, PTPRO, FBXW4, LSR, MOSPD3, RUNDC1, AURKA, MAP3K6, SBDSP1, MAPK8, FZD10-AS1, AR, DSCC1, TMEM200B, CENPF, HGSNAT, CDK5RAP3,
C10orf143, LOC344967, NAA15, ORAI1, LINC01465, ZNF180, ESRP2, TBC1D31, TJP2, NPAT, KCNJ16, CHRAC1, ERF, CRYL1, ASTN1, CNBP, SRSF8, USB1, PRRT2, ABCD3, PPT1, KLF17, GATA3-AS1, GAS2L1, CCNE2,
N4BP3, SORL1, HDGF, CACUL1, JRK, DIXDC1, SNX33, SECISBP2, EFNA5, VMP1, ADM, ZWILCH, HMGA1, M6PR, REV1, PRIM2, TRA2B, PDHX, DYRK1A, TUFT1, TMEM44, SMC1A, BEND7, IGF2, OAS2,
RASSF1, H2AZ1, CBX8, PRRC2C, DNAJB14, SCYL3, ADSS2, RABEP1, RANBP9, ACTMAP, SYNE1, PHKB, SPACDR, NUDT1, CCT8, HNRNPU, MIMT1, CAMKK1, H2AC8, GLIPR2, PIGU, TMCC1, SLC52A2, IFT122, GTF3C2,
NLGN3, VKORC1, UMPS, NDUFA7, ALOX5AP, SLBP, TTL, CCP110, ESYT1, FUS, DTL, NLRX1, ETV4, MGC12916, TLN1, LUC7L2, PLEKHA3, MAPK1IP1L, PLAU, SDCBP, DIRAS2, SULT4A1, AP1S1, RSBN1, POU2AF1,
SGCZ, WAPL, CHCHD7, RABGAP1L, TEAD4, PGGT1B, RTL10, ATG16L2, PRMT6, TRIM37, AKR7A2, ACTL10, EIF5A, RDH16, MKX, CES4A, PRAG1, SIN3A, SMCHD1, FBRSL1, JADE3, TAGLN2, NECTIN1, MSTO2P, SERPINB6,
ABCC4, PCNT, TRIM39, CBS, SSBP2, CAPRIN1, SHROOM4, ECPAS, PRPF38A, CDK6, CDK3, ERICD, EDEM3, CTSV, TOP1, THAP5, SPRY2, LRCH3, SLC25A24, SIVA1, ERCC8, EPS15L1, AHI1-DT, NDUFAB1, LRRC28,
LINC00466, CA12, PFDN5, KCNH5, KIF2C, ARHGEF17, SNRNP70, TRIM33, KIF21A, MET, NEK4, LBR, RIPOR1, MSH2, SLC13A5, RANGRF, NKD2, ASF1B, KIF4A, FOXL3-OT1, PPRC1, FZD1, KCNMB3, TJP3, MIPEP,
AARSD1, LCMT2, SEC22C, IGF2BP3, GALNT11, CDKN2B-AS1, MMP15, GORASP2, SOX4, SMAD2, MIR19B1, AK3, ID3, MIR4479, GALE, RTN2, NDUFAF6, GPX3, KMT2A, PDGFA, PDIA3, MALAT1, MIR4740, CCNB1, EPM2AIP1,
E2F6, AAGAB, ZMYND12, TGFBR3, GMNN, FAM81A, KCND2, GLI3, UBE2W, MRPL37, FBXL4, WDR76, ZNF616, SPIDR, FOXP1, LOC728392, EIF3A, LRRC57, POU4F1, CLCF1, SCO2, PAN2, BACH1, UBC, IPO11,
PPP1R3E, TEPSIN, CLN6, CDKN2A, AGO2, CSDE1, BTG3, SOCS2, NR3C1, SULT2A1, GFM1, BTN3A3, FGD5-AS1, H19, CCDC24, GUSBP1, TIPIN, SAA2, TMEM51, VPS36, COQ2, RANBP2, MAFA, BPTF, HTR7,
DOCK5, H3C12, COX6A2, CELSR1, TMEM108, AKAP10, SNORD10, ATR, FGFR1, RGMA, LIN52, HTRA2, PTBP2, COLGALT1, SIK2, PPP3CA, CASP8AP2, TMEM87B, HMGN4, ANKRD26, RUMY4, SAV1, SEH1L, FOXM1, NOG,
SOCS3, OTULIN, MAGI3, OGFOD2, PUSL1, HS3ST3B1, NLRP5, PDCL, DYRK3, HLCS, GLUD1, LRRC4C, THEM6, TACC3, POLA2, PRXL2B, NDUFV1, GPR158, HOXA-AS3, CHST14, L3HYPDH, B4GALT5, ILF3-DT, CCNA1, JUN-DT,
SNHG32, KNSTRN, VAT1, RELT, ZNF664, GNB4, TST, SLC16A14, PDPN, TRIM45, NFATC2IP, PRC1, TNS3, UPF3B, PCDHGA9, MAMSTR, MDGA1, SMIM32, ALYREF, ZC3H14, FARS2, HNRNPR, TK1, SALL1, SNORD50A,
ARIH2OS, TOPBP1, ITPRID2, CATSPERD, LMO1, STRN, CANX, CASP7, ALKBH2, PRKACA, JUN, HSDL1, WDR45, SEPHS1, ACTN3, YTHDC1, NPDC1, KNOP1, SNORD54, MLEC, PPP1R7, LOC652276, HAGH, POLA1, MIR3621,
PCBP2, OSR2, DTNBP1, CSTF2T, B4GALT1, EXOSC9, LRRC42, MAGOH, SNORD50B, RRM1, DGCR6L, CDC37, TAOK2, CTBS, ZNF778, HLTF, TMEM201, LOC100506082, PTCHD3P1, MSL2, MCM2, CDC6, METTL8, SNRPA, HBZ,
NSF, ADAMTS14, PPM1D, MELK, YEATS4, SLC35F3, ABCB1, EMC3, DUSP2, GAS1, PRDM6, SUV39H1, JUND, CDK11B, BFSP1, MIR4674, PRR14, NOTCH2, PRODH, IRS2, NFKB2, TTC6, MCUB, MAP3K5, PDE4DIP,
WDR70, PBRM1, DROSHA, SERTAD2, TRIM24, ZNF574, KAT5, B3GALT6, FMN2, XPO5, SNORD28, LOXL1, ATPAF1, RAE1, PIAS2, HAMP, TEAD1, SLC25A37, ZMYND19, UBE2T, OLFML3, CDK2, TMEM132A, ATP2A1-AS1, NUCKS1,
CARMIL2, EFHD2, BEND3, ZNF830, LOC100128568, GALC, EFCAB7, C17orf67, TCP11L1, KLHDC1, MATR3, NFKB1, TGFBRAP1, PAWR, BRME1, OTUD7B, PLA2G15, DAPK2, TRAF7, HNRNPAB, COX5A, SLX1B, LINC00313, ABCB10, KEAP1,
DIDO1, TMEM165, TACR3, GART, KDM1B, HS1BP3, TTI1, FPGT, TLL2, NPAS2, TMED5, RET, HCN3, H2BC13, GRAMD4, CD83, GATA3, CELF1, PARP4, SPOCK3, PLEKHJ1, BEND6, MIR1914, DDX42, RHD,
SCML2, SEPTIN2, MFHAS1, TPBGL, NDRG1, DNAJC11, AGER, WEE1, PTBP3, KLF10, KRI1, BCL2, SSX8P, DUOXA2, PFN1, KMT5A, NOLC1, COPS3, EPHB3, NBN, UBE3A, CDKN1B, CYP19A1, SRSF3, RNASEH2A,
ASCC2, SLC4A8, ANXA2R, GBX2, HSF2BP, VCP, CDK1, H1-10-AS1, RASEF, MIR3618, AFG3L2, TMEM258, TBC1D2B, BRI3BP, PEF1, SLC41A1, ACSL1, ARF6, MCM3, INSR, TOR4A, SNORD25, BCAS3, FOXN2, PURA,
ZNF516, TERF2IP, FAIM, DGKZ, ECE1, PGLS, TRMT6, MCM10, KTN1, MYCNOS, HCN4, MANEAL, FAM20B, IFT43, CASK, DDO, NECTIN3-AS1, CIMAP1B, EIF4A1, RNF213, RBSN, PARD3, PPM1G, ST3GAL2, NT5M,
RHOBTB1, TMEM132E-DT, FANCL, GSTT2B, LIN9, TPRA1, TFIP11, RALGAPB, USP3, GINS1, BECN1, TAFA4, CPSF3, LINGO1, POGK, C17orf75, SLC19A1, USP32, UBXN4, NR4A1, CENPM, E2F8, PSMA1, AMIGO1, GRIA4,
TMEM106C, DDX46, FGFRL1, MRPL36, XPO1, MFF, HOXB8, SUMO2, ETFBKMT, CALM3, RADX, ZFP36L2, UTRN, GPR132, ACD, GRIK5, MIR1181, KLHL26, GCHFR, MYH10, ZDHHC17, SUZ12, PKP4, DNMBP, ZDHHC23,
PRICKLE3
